# pre-mRNA branch point binding

Organism: Aspergillus nidulans FGSC A4
Source: Gene Ontology annotations
Aspect: molecular function
Evidence codes: IEA electronic annotation

Binding to a pre-mRNA branch point sequence, located upstream of the 3' splice site.

Genes annotated directly (1):
- bbp (putative zinc knuckle transcription factor/splicing factor MSL5/ZFM1): enables, IEA

Identifier: GO:0045131
Parent terms: is a pre-mRNA binding
